# primary coenzyme Q10 deficiency 9

Organism: Rattus norvegicus
Source: Alliance of Genome Resources disease annotations
Evidence codes: IEA electronic annotation

A coenzyme Q10 deficiency disease characterized by onset in the first decade of life of cerebellar ataxia associated with cerebellar atrophy that has material basis in mutation homozygous or compound heterozygous in the COQ5 gene on chromosome 12q24.31.

Associated genes (1):
- Coq5 (coenzyme Q5, methyltransferase): implicated via orthology, IEA based on COQ5 (Hsa)

Identifier: DOID:0112138
Synonyms: COQ10D9
Parent terms: is a coenzyme Q10 deficiency disease; is a autosomal recessive disease
